Organism: Mus musculus
Source: Alliance of Genome Resources curated wild-type expression
Aspect: anatomical structure

Genes expressed here (25):
- Smoc1 (SPARC related modular calcium binding 1): (TS23, RNA in situ) PMID:21267068
- Pdgfc (platelet-derived growth factor, C polypeptide): (TS23, RNA in situ) PMID:21267068
- Dkk3 (dickkopf WNT signaling pathway inhibitor 3): (TS23, RNA in situ) PMID:21267068
- Btbd3 (BTB domain containing 3): (TS23, RNA in situ) PMID:21267068
- Hoxd10 (homeobox D10): (TS22, RNA in situ) PMID:8625796
- Egfr (epidermal growth factor receptor): (TS23, RNA in situ) PMID:21267068
- Pax1 (paired box 1): (TS21, RNA in situ) PMID:7649395
- Mink1 (misshapen-like kinase 1 (zebrafish)): (TS20, immunohistochemistry) PMID:31647983
- Ncmap (noncompact myelin associated protein): (TS23, RNA in situ) PMID:21267068
- Dlk1 (delta like non-canonical Notch ligand 1): (TS24, RT-PCR) PMID:21724852; (TS22, RT-PCR) PMID:21724852; 1 more
- Hoxa10 (homeobox A10): (TS23, RNA in situ) PMID:21267068; (TS22, RNA in situ) PMID:8625796
- Satb2 (special AT-rich sequence binding protein 2): (TS23, RNA in situ) PMID:21267068
- Thbd (thrombomodulin): (TS23, RNA in situ) PMID:21267068
- Hoxa11 (homeobox A11): (TS23, RNA in situ) PMID:21267068
- Eif2s3x (eukaryotic translation initiation factor 2, subunit 3, structural gene X-linked): (TS23, RNA in situ) PMID:21267068
- Tlr2 (toll-like receptor 2): (TS23, RNA in situ) PMID:21267068
- Vat1l (vesicle amine transport protein 1 like): (TS23, RNA in situ) PMID:21267068
- Vstm2a (V-set and transmembrane domain containing 2A): (TS23, RNA in situ) PMID:21267068
- Osr1 (odd-skipped related transcription factor 1): (TS23, RNA in situ) PMID:21267068
- Pax9 (paired box 9): (TS21, RNA in situ) PMID:7649395
- Pamr1 (peptidase domain containing associated with muscle regeneration 1): (TS23, RNA in situ) PMID:21267068
- Osr2 (odd-skipped related 2): (TS27, RNA in situ) PMID:23872338
- Sox8 (SRY (sex determining region Y)-box 8): (TS23, RNA in situ) PMID:21267068
- Myot (myotilin): (TS23, RNA in situ) PMID:21267068
- Nefl (neurofilament, light polypeptide): (TS23, RNA in situ) PMID:21267068

Further genes annotated to more specific terms (45):
- Acan (aggrecan)
- Adamts15 (ADAM metallopeptidase with thrombospondin type 1 motif 15)
- Cilp (cartilage intermediate layer protein, nucleotide pyrophosphohydrolase)
- Cilp2 (cartilage intermediate layer protein 2)
- Col1a1 (collagen, type I, alpha 1)
- Col22a1 (collagen, type XXII, alpha 1)
- Col2a1 (collagen, type II, alpha 1)
- Comp (cartilage oligomeric matrix protein)
- Dpt (dermatopontin)
- Egr1 (early growth response 1)
- Eln (elastin)
- Erg (ETS transcription factor)
- Gdf5 (growth differentiation factor 5)
- Gdf6 (growth differentiation factor 6)
- Hoxc10 (homeobox C10)
- Htra1 (HtrA serine peptidase 1)
- Igf1 (insulin-like growth factor 1)
- Igf1r (insulin-like growth factor I receptor)
- Igfbp2 (insulin-like growth factor binding protein 2)
- Igfbp3 (insulin-like growth factor binding protein 3)
- Itgb1bp2 (integrin beta 1 binding protein 2)
- Laptm5 (lysosomal-associated protein transmembrane 5)
- Lmx1b (LIM homeobox transcription factor 1 beta)
- Lox (lysyl oxidase)
- Lrrtm1 (leucine rich repeat transmembrane neuronal 1)
- Matn1 (matrilin 1, cartilage matrix protein)
- Mmp14 (matrix metallopeptidase 14 (membrane-inserted))
- Nfatc1 (nuclear factor of activated T cells, cytoplasmic, calcineurin dependent 1)
- Nherf1 (NHERF family PDZ scaffold protein 1)
- Olfml2b (olfactomedin-like 2B)
- Ptn (pleiotrophin)
- Rgs5 (regulator of G-protein signaling 5)
- Rspo2 (R-spondin 2)
- Scx (scleraxis scleraxis bHLH transcription factor)
- Selenop (selenoprotein P)
- Sfrp2 (secreted frizzled-related protein 2)
- Snorc (secondary ossification center associated regulator of chondrocyte maturation)
- Socs2 (suppressor of cytokine signaling 2)
- Stc1 (stanniocalcin 1)
- Tgfbi (transforming growth factor, beta induced)
- Thbs2 (thrombospondin 2)
- Timp2 (tissue inhibitor of metalloproteinase 2)
- Tnc (tenascin C)
- Trps1 (transcriptional repressor GATA binding 1)
- Tspan15 (tetraspanin 15)

Structure: knee mesenchyme
Identifier: EMAPA:17495
Parent terms: is a hindlimb mesenchyme; part of knee
Child terms with annotated genes: knee joint primordium (44); knee rest of mesenchyme (5)
